microRNA set: BMPER
Species: Homo sapiens
Database: miEAA, miRTarBase mature

microRNAs (3):
hsa-miR-132-3p, hsa-miR-4803, hsa-miR-212-3p
